# secondary heart field specification

Organism: Rattus norvegicus
Source: Gene Ontology annotations
Aspect: biological process
Evidence codes: IEA electronic annotation; ISO sequence orthology; ISS sequence or structural similarity

The process that results in the delineation of a specific region of the lateral mesoderm into the area which will form the majority of the mesodermal component of the right ventricle, arterial pole (outflow tract) and venous pole (inflow tract).

Genes annotated directly (7):
- Lrp2 (LDL receptor related protein 2): involved in, ISS; ISO
- Bmp4 (bone morphogenetic protein 4): involved in, ISS; ISO
- Wnt5a (Wnt family member 5A): involved in, ISO
- Smarcd3 (SWI/SNF related BAF chromatin remodeling complex subunit D3): acts upstream of or within, ISO
- Axin2 (axin 2): acts upstream of or within, ISO
- Rbpj (recombination signal binding protein for immunoglobulin kappa J region): acts upstream of or within, ISO
- Mef2c (myocyte enhancer factor 2C): involved in, ISS; ISO

Genes annotated directly: involved in, IEA; ISO (4):
Foxh1, Isl1, Mesp1, Wnt11

Identifier: GO:0003139
Synonyms: second heart field specification; SHF specification
Parent terms: is a heart field specification
